microRNA set: motor neuron axon guidance (GO:0008045)
Species: Homo sapiens
Database: miEAA, GO Annotations indirect mature

microRNAs (267):
hsa-miR-592, hsa-miR-335-3p, hsa-miR-4763-3p, hsa-miR-3184-5p, hsa-miR-6802-5p, hsa-miR-6884-5p, hsa-miR-3926, hsa-miR-204-5p, hsa-miR-6857-5p, hsa-miR-5587-5p, hsa-miR-676-5p, hsa-miR-1324, hsa-miR-5009-5p, hsa-miR-6857-3p, hsa-let-7a-5p, hsa-miR-4682, hsa-miR-101-3p, hsa-miR-1269a, hsa-miR-224-5p, hsa-miR-4520-2-3p, hsa-miR-651-3p, hsa-miR-5194, hsa-miR-5584-3p, hsa-miR-4687-5p, hsa-miR-20a-5p,
hsa-miR-5692b, hsa-miR-3667-3p, hsa-miR-132-3p, hsa-miR-4740-5p, hsa-miR-141-5p, hsa-miR-6736-5p, hsa-miR-20b-5p, hsa-miR-211-5p, hsa-miR-4796-3p, hsa-miR-374a-5p, hsa-miR-302c-5p, hsa-miR-552-5p, hsa-miR-5692c, hsa-miR-4713-5p, hsa-miR-6838-3p, hsa-miR-3139, hsa-miR-1262, hsa-miR-885-5p, hsa-let-7e-5p, hsa-miR-8063, hsa-miR-1255b-5p, hsa-miR-124-3p, hsa-miR-4275, hsa-miR-2110, hsa-miR-4500,
hsa-miR-17-5p, hsa-miR-582-5p, hsa-miR-1914-3p, hsa-let-7b-5p, hsa-miR-4673, hsa-miR-202-3p, hsa-miR-6513-3p, hsa-miR-4668-3p, hsa-miR-7157-3p, hsa-miR-300, hsa-miR-484, hsa-miR-1178-5p, hsa-miR-6727-3p, hsa-miR-374a-3p, hsa-miR-937-5p, hsa-miR-519d-3p, hsa-miR-652-3p, hsa-miR-5011-3p, hsa-miR-5197-3p, hsa-miR-141-3p, hsa-miR-365b-3p, hsa-miR-1255a, hsa-miR-3934-5p, hsa-miR-4446-5p, hsa-miR-6792-3p,
hsa-miR-93-5p, hsa-miR-186-3p, hsa-miR-5583-5p, hsa-miR-6749-3p, hsa-miR-4720-3p, hsa-miR-6769b-5p, hsa-miR-30c-5p, hsa-miR-5703, hsa-let-7g-5p, hsa-miR-7150, hsa-miR-500a-5p, hsa-miR-423-5p, hsa-miR-576-5p, hsa-miR-5572, hsa-miR-605-5p, hsa-miR-624-3p, hsa-miR-501-5p, hsa-miR-6747-3p, hsa-miR-4645-5p, hsa-miR-200a-3p, hsa-miR-6124, hsa-miR-5193, hsa-miR-8058, hsa-miR-4311, hsa-miR-3163,
hsa-miR-519c-3p, hsa-miR-7850-5p, hsa-miR-627-5p, hsa-let-7f-5p, hsa-miR-6810-5p, hsa-miR-670-3p, hsa-miR-6734-5p, hsa-miR-1976, hsa-miR-4529-3p, hsa-miR-6825-5p, hsa-miR-3155a, hsa-miR-8075, hsa-miR-570-3p, hsa-miR-4735-5p, hsa-miR-361-5p, hsa-miR-330-3p, hsa-miR-92a-3p, hsa-miR-4436b-5p, hsa-miR-4751, hsa-miR-4640-5p, hsa-miR-365a-3p, hsa-miR-4505, hsa-miR-4531, hsa-miR-4434, hsa-miR-6763-5p,
hsa-miR-3155b, hsa-miR-548az-5p, hsa-miR-5700, hsa-miR-574-3p, hsa-miR-4266, hsa-miR-101-5p, hsa-miR-660-3p, hsa-miR-2115-3p, hsa-miR-22-5p, hsa-miR-142-3p, hsa-miR-1301-3p, hsa-miR-381-3p, hsa-let-7c-5p, hsa-miR-4680-5p, hsa-miR-498-5p, hsa-miR-5006-3p, hsa-miR-708-5p, hsa-miR-6737-3p, hsa-miR-143-5p, hsa-miR-548ax, hsa-miR-3609, hsa-miR-568, hsa-miR-4736, hsa-miR-6832-3p, hsa-miR-4515,
hsa-miR-3064-3p, hsa-miR-1288-3p, hsa-miR-7106-3p, hsa-miR-629-3p, hsa-miR-3180-5p, hsa-miR-548t-5p, hsa-miR-425-3p, hsa-miR-1343-5p, hsa-miR-650, hsa-miR-98-5p, hsa-miR-483-3p, hsa-miR-4695-5p, hsa-miR-3665, hsa-miR-3129-3p, hsa-miR-3622b-5p, hsa-miR-939-5p, hsa-miR-223-3p, hsa-miR-1224-5p, hsa-miR-146a-5p, hsa-miR-3937, hsa-miR-374b-5p, hsa-miR-298, hsa-miR-3124-3p, hsa-let-7d-5p, hsa-miR-526b-3p,
hsa-miR-654-5p, hsa-miR-5004-5p, hsa-miR-3612, hsa-miR-4279, hsa-miR-194-5p, hsa-miR-6504-3p, hsa-miR-335-5p, hsa-miR-6829-5p, hsa-miR-6738-5p, hsa-miR-150-5p, hsa-miR-4779, hsa-miR-218-5p, hsa-miR-136-5p, hsa-miR-1276, hsa-miR-6734-3p, hsa-miR-183-3p, hsa-miR-1269b, hsa-miR-6778-3p, hsa-miR-4722-3p, hsa-miR-3150a-3p, hsa-miR-369-3p, hsa-miR-6762-3p, hsa-miR-6508-3p, hsa-miR-10b-5p, hsa-miR-1238-3p,
hsa-miR-1207-5p, hsa-miR-450a-2-3p, hsa-miR-4516, hsa-miR-3175, hsa-miR-374c-5p, hsa-miR-5701, hsa-miR-3678-3p, hsa-miR-6516-5p, hsa-miR-3662, hsa-miR-1911-3p, hsa-miR-597-5p, hsa-miR-623, hsa-miR-4701-3p, hsa-miR-155-5p, hsa-miR-6865-5p, hsa-miR-21-5p, hsa-miR-421, hsa-miR-4733-3p, hsa-miR-30c-2-3p, hsa-miR-6815-5p, hsa-miR-6741-5p, hsa-miR-505-3p, hsa-miR-144-3p, hsa-miR-548ah-5p, hsa-miR-4726-5p,
hsa-miR-1972, hsa-miR-1273h-3p, hsa-miR-28-5p, hsa-miR-1197, hsa-miR-6744-5p, hsa-miR-541-3p, hsa-miR-129-5p, hsa-miR-4755-5p, hsa-miR-320a-3p, hsa-let-7i-5p, hsa-miR-92a-2-5p, hsa-miR-548ao-5p, hsa-miR-7844-5p, hsa-miR-490-5p, hsa-miR-130b-3p, hsa-miR-33a-3p, hsa-miR-3686, hsa-miR-16-1-3p, hsa-miR-4258, hsa-miR-4277, hsa-miR-3194-5p, hsa-miR-4458, hsa-miR-485-5p, hsa-miR-655-3p, hsa-miR-6880-5p,
hsa-miR-142-5p, hsa-miR-5008-3p, hsa-miR-586, hsa-miR-5787, hsa-miR-519a-3p, hsa-miR-106a-5p, hsa-miR-4691-5p, hsa-miR-519b-3p, hsa-miR-8081, hsa-miR-583, hsa-miR-6769a-5p, hsa-miR-10a-5p, hsa-miR-122-5p, hsa-miR-4260, hsa-miR-4446-3p, hsa-miR-106b-5p, hsa-miR-542-3p
